# spinocerebellar ataxia 1

Organism: Drosophila melanogaster
Source: Alliance of Genome Resources disease annotations
Evidence codes: IEA electronic annotation

An autosomal dominant cerebellar ataxia that is characterized by ataxia, dysarthria, dysphagia, dystonia and peripheral neuropathy that begins in early adulthood, has material basis in the expanded (CAG)n trinucleotide repeat of ataxin-1 gene on chromosome 6p22.

Associated genes (1):
- Atx-1 (Ataxin 1): implicated via orthology, IEA based on ATXN1 (Hsa), Atxn1 (Mmu)

Identifier: DOID:0050954
Synonyms: ATXN1-RELATED CONDITION; cerebelloparenchymal disorder I; CPD1; Menzel type OPCA; olivopontocerebellar atrophy I; olivopontocerebellar atrophy IV
Parent terms: is a autosomal dominant cerebellar ataxia
